Disease: scoliosis
Species: Caenorhabditis elegans
Database: Alliance of Genome Resources disease annotations
Description: A bone structure disease characterized by an appreciable lateral deviation in the normally straight vertical line of the spine.
Identifier: DOID:0060249
Synonyms: scolioses
Parent terms: is a bone structure disease; is a Spinal Curvatures
Child terms with annotated genes: idiopathic scoliosis (12); craniosynostosis-scoliosis syndrome (1); congenital myopathy 19 (1); spondylocarpotarsal synostosis syndrome (5); parastremmatic dwarfism (2); Kyphoscoliosis (1)
Evidence codes: IEA electronic annotation

Associated genes (11):
- gon-1 (A disintegrin and metalloproteinase with thrombospondin motifs gon-1;Peptidase M12B domain-containing protein): implicated via orthology, IEA based on adamts9 (Dre)
- yap-1 (Yes-associated protein homolog 1): implicated via orthology, IEA based on wwtr1 (Dre), yap1 (Dre)
- zmp-6 (Peptidase metallopeptidase domain-containing protein): marker via orthology, IEA based on Mmp1 (Rno)
- egl-15 (Myoblast growth factor receptor egl-15;receptor protein-tyrosine kinase): implicated via orthology, IEA based on Fgfr3 (Mmu)
- nob-1 (Homeobox protein nob-1): marker via orthology, IEA based on Hoxc10 (Rno), Hoxd10 (Rno)
- mua-3 (Transmembrane cell adhesion receptor mua-3): implicated via orthology, IEA based on FBN1 (Hsa), FBN2 (Hsa)
- tph-1 (Biopterin-dependent aromatic amino acid hydroxylase family profile domain-containing protein): implicated via orthology, IEA based on TPH1 (Hsa)
- php-3 (Homeobox protein php-3): marker via orthology, IEA based on Hoxa11 (Rno), Hoxc10 (Rno), Hoxd10 (Rno), Hoxd11 (Rno)
- elpc-1 (Elongator complex protein 1): implicated via orthology, IEA based on ELP1 (Hsa)
- zmp-5 (Peptidase metallopeptidase domain-containing protein): marker via orthology, IEA based on Mmp1 (Rno)
- rin-1 (Protein kinase domain-containing protein;Protein sprint;Rab-GAP TBC domain-containing protein;SH2 domain-containing protein;TLDc domain-containing protein;VPS9 domain-containing protein): implicated via orthology, IEA based on RIN2 (Hsa)

Further genes annotated to more specific terms (22):
dhs-29, dpy-19, F43B10.1, F47G4.4, fkb-7, fln-1, myo-2, myo-3, myo-5, ocr-4, osm-9, pax-3, prmt-5, ptp-2, rnt-1, snf-2, snf-5, snf-7, T22D1.5, unc-54, zipt-15, zipt-16
